hydroxyacylglutathione hydrolase activity
Gallus gallus, Gene Ontology annotations

Catalysis of the reaction: an S-(2-hydroxyacyl)glutathione + H2O = a 2-hydroxy carboxylate + glutathione + H+.

Identifier: GO:0004416
Parent terms: is a thiolester hydrolase activity
Aspect: molecular function
Evidence codes: IBA biological aspect of ancestor; IEA electronic annotation; ISS sequence or structural similarity

Genes annotated directly (3):
- HAGH (hydroxyacylglutathione hydrolase): enables, IEA; IBA; ISS
- HAGHL (hydroxyacylglutathione hydrolase like): enables, IEA; IBA
- PNKD (paroxysmal nonkinesigenic dyskinesia): enables, IEA
